GO term: AP-3 adaptor complex
Species: Dictyostelium discoideum
Database: Gene Ontology annotations
Description: A heterotetrameric AP-type membrane coat adaptor complex that consists of beta3, delta, mu3 and sigma3 subunits and is found associated with endosomal membranes. AP-3 does not appear to associate with clathrin in all organisms. In at least humans, the AP-3 complex can be heterogeneric due to the existence of multiple subunit isoforms encoded by different genes (beta3A and beta3B, mu3A and mu3B, and sigma3A and sigma3B).
Identifier: GO:0030123
Parent terms: is a AP-type membrane coat adaptor complex
Aspect: cellular component
Evidence codes: IBA biological aspect of ancestor; IDA direct assay; IEA electronic annotation

Genes annotated directly (5):
- ap3s1 (sigma adaptin): part of, IEA
- ap3b-2 (beta adaptin): part of, IDA PMID:18634783; IEA
- ap3d1 (adaptor-related protein complex 3, delta 1 subunit): part of, IDA PMID:18634783; IEA; IBA
- ap3b-1 (beta adaptin): part of, IDA PMID:18634783; IEA
- apm3 (clathrin-adaptor medium chain AP-3): is active in, IDA PMID:18634783 | part of, IBA
